Transcription factor: CIC (capicua transcriptional repressor)
Species: Homo sapiens
Database: ChEA3 tissue library, skin
Content: genes co-expressed with the factor in samples of this tissue

Co-expressed genes (300):
REXO1, PTPN23, ATN1, FZR1, SCAF1, PPP1R9B, WDTC1, INF2, ZNF865, PPP6R1, AP2A1, HGS, PPP1R12C, RAI1, TBC1D9B, KMT2B, AKT2, ARHGDIA, PLXNB2, BAG6, NCOR2, UPF1, SIN3B, TMEM259, ANAPC2,
SYMPK, ATXN2L, MLLT1, PCNX3, INPPL1, PIEZO1, STRN4, SBF1, TSC22D4, PRKACA, SORBS3, FBRS, EML3, ZNF316, INTS1, CLPTM1, STARD3, USP20, BTBD2, EPN1, WIZ, CIZ1, PLEKHM2, HSF1, RAB11FIP3,
DNM2, LZTS2, MGRN1, CDC42BPB, TAOK2, USF2, CNOT3, SUN2, PRRC2A, PFKL, MED25, ZNF512B, NDST1, NUCB1, FKBP8, GNA11, SNRNP70, MAPKAPK2, ZSWIM8, CORO1B, TNRC18, MGAT4B, ERF, ATXN7L3, ZC3H3,
SF3A2, PKD1, EVI5L, SEPTIN9, SCRIB, ZC3H7B, CLASRP, CASKIN2, MED15, RAB5C, GRN, CAPN15, RAB1B, GAK, NEURL4, SLC38A10, NDOR1, GNB2, TLE5, RAB35, ABCA2, TMEM184B, ZNF653, ADD1, SCAMP4,
POLR2A, SBNO2, TELO2, GRINA, PI4KA, PHRF1, RAB11B, CSNK1D, PACS1, CEP170B, SAMD4B, ACTN4, KLC2, MAP7D1, GBF1, LMF2, ZMIZ2, PRKCSH, RP11-603B24.2, ARAP1, CNOT12, RP11-1212A22.1, RABL6, SKI, MARK4,
RPTOR, RP11-958N24.1, RELA, MEF2D, DVL3, AP2A2, FLNA, MEGF8, CCAR2, SEC16A, CSNK1G2, PNPLA6, SF1, ANKRD52, GSK3A, TNK2, HNRNPUL2-BSCL2, MED16, MAPK7, RAVER1, MTSS2, DGKZ, AKT1, MTA1, GIT1,
AKT1S1, PKD1P1, ABL1, ZER1, LLGL1, SUPT6H, PIK3R2, TMEM94, U2AF2, CARM1, CAMTA2, CRTC2, CPSF1, ACIN1, SLC4A2, BCL9L, FURIN, STK11, ARHGEF1, KHSRP, SCYL1, SELENON, MYO1C, NUMA1, MBD3,
ZBTB45, NELFB, FAAP100, SDF4, SZRD1, MBD6, ZNF598, GNAI2, DLST, CLUH, TP53I13, TEPSIN, MAP2K2, RHOT2, PTMS, ADCY6, SYVN1, DGCR2, OGFR, TYK2, SART1, SUPT5H, RAPGEF1, BAHD1, TRAF7,
SGSM2, RANBP3, MAST2, MAPK8IP3, DAPK3, XAB2, AP5Z1, FHIP2B, VPS37C, ABHD17A, BCAR1, DCAF15, HDAC10, PNPLA2, LDB1, MAEA, HNRNPUL1, UBTF, RIPOR1, MIB2, PPP6R2, MED24, CHD3, LRP5, USP19,
CRTC1, CTDSP2, EHBP1L1, TNPO2, TMEM240, ARFGAP1, HSFX1, RALY, NAPA, RNPEPL1, MINK1, MYH9, CALM3, MPRIP, PIP5K1C, HIRA, PIGQ, LEMD2, PTBP1, HDAC5, PPP2R5B, PITPNM1, INO80E, NACC1, ULK1,
CTDSP1, OGDH, EDC4, DYRK1B, HCFC1, CYB5R3, FBXL19, SREBF2, ATP13A1, GRK2, MAP2K7, CACTIN, RARA, CLIP2, AP3D1, SLC75A1, GAA, CTDP1, DLGAP4, CDC42EP1, PPP1R37, LZTR1, CCDC106, TBKBP1, PKD1P6,
TAF6L, SF3A1, CENPB, SRRT, DAB2IP, SPATA25, SHKBP1, MXD4, ZNF777, WBP2, TRABD, RBM42, RP11-5A19.5, RANGAP1, GANAB, GIGYF1, GNAS, CEP131, RIN3, RTEL1, RTEL1-TNFRSF6B, DDX54, MGAT1, LRP10, EIF4G1
